Organism: Homo sapiens
Source: Harmonizome dataset DepMap CRISPR Gene Dependency
Set type: cell line
Association: gene-cell line associations by sensitivity of cell line to gene knockdown
Measurement: relative cell proliferation

Genes (1915):
SULT1B1, ANKRD55, SMIM22, CDKN1C, MXI1, TMEM106C, ADRB2, SCD5, GPR15, ATXN7L1, SERPINB2, COX7A2L, FAH, LETM2, BMERB1, LRRC52, HIRIP3, ISOC1, CHST7, XCR1, CNNM1, SH3RF2, NLRP1, SMIM18, IGF2R,
NIPSNAP1, VSIG10L, POU1F1, PPM1L, LACRT, ASXL1, AVL9, QSOX2, H4C13, CDC14A, PTGER2, LHFPL6, CRYGA, EMX1, TRHR, LKAAEAR1, PCTP, KRTAP26-1, IRF1, TPPP3, ANKRD13A, TMEM115, SCNN1B, ETHE1, IQCK,
STRN, HERPUD2, FYRD1, GLRA1, RFX1, PRDM7, SFXN5, TTC39C, CYP2C19, RNASE1, SPTA1, DNAJC15, RBP5, CATSPERG, PBK, POFUT3, ZC3H12B, TNNC1, ATF3, ZNF451, AP3S2, GCC2, CCDC34, GALNT2, RAB33A,
TRIM29, EIF1B, SLC44A1, CCDC198, PDILT, CHRNA1, GMFB, NAGK, ARMC2, PDE5A, BLID, ZSCAN2, CDC25C, KDELR1, SDCBP, ALX1, SLC14A1, ZSCAN16, SEC16B, TBX19, PCBP4, RANBP6, SNX12, PROCR, DBI,
PABIR2, FGF5, SETD9, SLAMF8, SERINC1, OVOL2, SH3BGRL, CALHM4, CASP7, THBD, ZSCAN9, SSR1, CDKN3, SLC30A5, LCK, TMEM215, CACNB4, APBB3, TMEM87B, IFNB1, SFRP5, WASF3, FBXO36, TMCO4, FAM78A,
BET1L, OAF, DZIP3, IL4, PARD6G, SHISA3, EGFL6, APOL2, ELSPBP1, DDI2, PHF7, GDE1, OPN4, RP2, TMEM200C, HNRNPLL, HERC6, SLC26A6, GARIN5A, R3HDM2, VIPR1, TST, TRPM5, WASF1, NME3,
MYO6, THTPA, RBBP9, UHRF2, LZTFL1, CD36, NEB, OXNAD1, GRID2, TNFSF4, VEGFA, CELF2, ARHGEF17, TMEM214, RNF138, CDH5, ZNF276, ANXA2, POLH, LEPR, PRSS12, OR6K2, CKLF, SAMD11, FER,
FBXO27, ZMYM5, COL4A6, SPACA9, LMF2, KCNK15, PSMB10, APH1B, CHST2, TATDN3, CASP9, CAAP1, ARL13B, TXNL1, CCN1, ANKRD22, BTG2, TMEM177, DNAH9, C1orf226, NPBWR2, MAP4K1, CTSE, LRRC10B, KIAA1549L,
SPAG6, SMG9, SPMAP2L, TG, IMPG2, ITPRID2, DTD1, LMAN2L, HACL1, CHODL, RPS6KC1, ZAR1, ADAM19, ARHGAP4, TNRC6C, DAZAP2, ADAMTS5, EBP, MAP4K4, ZNF787, PRRX1, TMT1B, ADM2, CYP2E1, SHCBP1,
DTD2, ZNF771, SLC25A15, RIGI, TTL, NXNL2, R3HDM1, KCNK18, DEFB132, RASEF, JMJD8, RTKN2, B4GALT6, CLEC4M, HNMT, APOBEC2, SIGLEC10, PANX1, OFD1, ACACB, HOXC11, ZNF367, EEF1AKMT2, CEACAM4, TMEM151B,
IFT57, APOA1, RGS2, NDUFV3, GSK3B, G2E3, STX10, BIN1, EID2, GALNT12, ZUP1, N4BP2L1, TCHHL1, RCHY1, HPSE, FAP, BCL2L13, TGFB1, CXXC4, CERKL, BTBD17, NIPAL2, F2, TMEM95, IL15RA,
NENF, CCDC50, RFXANK, VAPB, HFE, TRIM23, GABRE, KY, KTN1, MPZL1, SPATA25, ZNF609, MATK, C8orf76, KLHL25, PRRC1, ZNF474, URAD, POLL, GPR137C, SNAP91, TMEM53, ILDR2, CHMP4C, RNASE10,
NAPSA, RETREG1, SMIM12, RELN, MINAR1, CHRNA7, DENND5A, INPP4A, GRXCR1, SHFL, C2orf15, ZNF132, SLC12A9, SPATA24, MSRB2, LAMA3, PTBP3, PLSCR1, FGF22, USP50, SLC35F3, EREG, TRIM68, SLC2A8, RAB25,
CYP2W1, SPACA3, CEP89, DKK1, LMNTD2, ALDH1A1, GNG4, DPYSL3, RBL2, ZNF750, USP47, HOXB5, MFSD6L, G6PC3, DSCAM, MID2, GASK1B, ADAMTS16, PITPNA, GRIN2C, RWDD2A, HM13, NHS, H4C8, UBE2E3,
MACROD1, OR9G4, HBEGF, KIAA0586, TMEM35B, ZNF296, PRR14L, SNORC, PRDM6, ZNF121, SCAI, CLPTM1, HOXB7, EEF1E1, SLC35D1, HDAC7, MKS1, ANXA2R, WDR54, TMEM205, ABHD6, GMFG, SMIM15, BMP8B, JUND,
CMTM6, TAS2R8, AKAP7, NHLRC3, DAGLB, TOM1L1, DDR2, IGFN1, ZNF277, UBE3C, FIGNL1, MTNR1A, BOD1, C17orf107, TNIP3, NR1D2, CYBB, DRD1, RNF157, C3orf80, ZNF449, EPHB1, FAM107A, FAM219A, SLC20A2,
HDAC1, YWHAB, COLEC12, PPP4R4, F2R, CFAP119, SHARPIN, SLC15A4, CBY2, PTPN4, PI4K2A, BMP4, CERS4, GZMK, EML6, HES1, RC3H2, STRC, FGF6, DUSP7, DGCR6, C9, SRSF5, GDPD2, PITX3,
AMFR, TXNDC5, APOC2, SPG7, MERTK, FAF1, RBM23, RMDN1, ELL3, NUDT22, NAA11, BICRA, SLC35F2, NKG7, KLLN, UFSP1, FAM76B, TMEM86B, NDUFS4, DPP9, ORAI3, PDHX, SYN1, TPH2, CCDC71L,
GPC1, ELMOD3, HIBADH, RLBP1, RAB26, FLT1, PLP1, DCAF17, NPPA, WDR90, WDR13, ESRP2, SCGN, BCL9L, HES2, SERP1, SUN2, MAGEF1, TIGD7, SBSN, TNS2, CA7, CD109, OAS1, KLK4,
TAOK1, SLC17A4, ACYP1, DUSP15, ETV1, WDR62, SLC30A4, ZNF333, FLT3LG, BAIAP2L1, ZNF101, C6orf141, PLEKHG4, PHYHIPL, RTN4RL2, ZDHHC4, GCH1, CLEC4D, PLEC, TDRD1, WASHC2A, PROSER1, PGBD2, SAP30L, PEX39,
MSRB3, TBX22, DBNL, CRB1, ESYT3, FLNB, TEX19, EMC10, TCF7L1, COL13A1, NOAZFP, BLOC1S2, URGCP, HOXC5, JOSD1, FBXW12, KCNJ6, SQOR, SH3KBP1, HOXC8, CFAP97D1, TNFAIP8, TCIM, SELP, ATPSCKMT,
ZNF496, R3HDML, USP31, SIRT2, CARD6, EML2, TNFRSF10D, MANSC1, MTFR1L, ASGR2, DRC4, DCXR, OR13H1, PRAG1, CFD, CCDC181, TIGD6, LCN6, STIMATE, ARLN, PAPSS1, RNASE7, GZMA, FGF20, TNFRSF18,
ERC2, SPINDOC, ARNT2, PFKL, SLC66A2, HLA-F, ETV3, C19orf47, CRLF1, PCDH8, CISH, METRN, GTSF1, KIAA0319, CERCAM, BFAR, RIOX2, MYH15, ELOVL6, FLT3, POGLUT1, GCSAM, NPM2, HBZ, BTBD8,
FPR2, RPE65, FSCB, IL22RA2, KRT23, RND3, UNC5CL, OR5D14, IL27, FBN2, TMEM9B, ADORA2B, PROS1, FEZ2, BTG3, NRP1, OR52N1, DNAJB1, DPYSL4, SFRP2, UCK1, NKX2-8, CCDC184, AGBL3, HEPH,
NSUN6, LONRF1, PINK1, FSIP1, FLT4, GRPR, TRIOBP, TRMT10B, ADGRE2, DNAAF9, ITPKC, KCNT1, CBLN1, L1CAM, ZNF688, TSPAN5, AXDND1, FBXL12, IL23A, PSME2, GOLM2, CA11, CDKL3, FBXO4, SULT1C2,
OS9, PCMTD2, CLEC16A, DEFB118, GPR63, BSPRY, VTI1A, C1orf94, PUM2, SIGLEC5, MYLK2, C18orf54, USP24, MAP1LC3A, SAMD13, WFDC11, NKX2-3, OR10K1, STX19, FCRL3, DNAJC4, CIC, FHIP1A, BHMT2, CCRL2,
DAND5, LDAF1, H2BC14, TMEM141, SKAP1, MPV17L, RCN3, MRFAP1L1, CXCL3, SFTPB, VILL, PDE7A, ATOH7, RPL22L1, SLC35F5, TBC1D30, NRK, SFRP1, RASL11A, BIN3, ZNF662, TSSK6, PGLYRP1, TCF7L2, STAT2,
ZNF250, SMKR1, PCDHA13, NAP1L2, RHBDD3, LYVE1, PODNL1, C2CD4C, ZNF41, PAX4, FNDC1, CNNM3, INHBA, CEP85L, ZBTB3, ARHGEF28, ERVFRD-1, SERPINA1, MX2, ARHGDIA, PLEKHG4B, FAM162A, LOXL2, FAS, TMEM233,
CPNE2, FUNDC1, GALNT4, NAA16, SLC24A5, CTBS, OR52N5, CEP72, C22orf39, PLA2G3, TMC7, OR4D2, CPT2, AGO1, REXO5, NTPCR, XKR7, KLC4, LRRC25, PRRG2, GPR45, TMED4, HASPIN, IBSP, RGS9BP,
SYT2, IYD, TMEM239, CREG1, SP9, SLC25A14, DUOXA2, HOXA5, N4BP2L2, ALKBH2, CALB2, FITM1, UBXN4, PLAC9, CCDC71, SLC66A3, EHD1, ACBD4, SHC4, ASZ1, ZFP57, PSPH, NECAP2, PMM1, PRRG4,
TAOK2, MS4A14, KLK10, DUS3L, RINL, TAS2R7, RIPK4, ZDHHC17, SLC47A2, SLC37A3, TSC22D1, TEX55, CCDC102A, PAWR, GNRHR, CFAP299, PDP2, MMP26, IL1A, GGT7, PCDH15, MIER3, TCEAL5, ANHX, C11orf58,
ADK, ZCCHC3, MGAT2, OAZ1, BDH2, SAAL1, RHAG, LGALS8, DCTPP1, PCSK9, STRN4, GUF1, ACADS, LCORL, TULP3, ARHGEF18, MCCC2, HELQ, SIGMAR1, FXYD5, FOXB1, GNG8, OR2T10, FGF9, C22orf23,
IQCF1, ARL14, CLEC10A, TM6SF2, MISP, SOWAHB, GDF9, SHE, PLPP2, CCN2, COQ10A, SH3BP5L, NCK2, NFKBID, LIN7B, CEMIP, MCHR1, ACAP1, TMEM169, AVIL, MAP2K2, PLPP5, TMEM69, COL25A1, TMPRSS13,
CCNT2, ACTL7A, SLC12A3, SLC2A6, UBAC1, SGTA, OR10R2, TTLL11, GYS1, ADGRF3, IGFLR1, TMEM256, MC1R, PPP6R2, CCDC125, RPS6KA5, OR52B2, AKAP12, PLD3, KIAA1328, MICAL2, RAP2B, ANGPT1, TBC1D19, PLCXD2,
SLC18A2, TMEM38A, CDX2, RABAC1, FTMT, TOR1AIP2, SLC22A6, GRK6, ATP6V0A4, GSTP1, TVP23A, PRR15, HRCT1, OTUD6B, DIPK1A, REPIN1, INPP1, JAKMIP2, CLVS1, FOXA2, VWA1, SCARF2, OCIAD1, ZNF746, RBBP7,
IZUMO4, KCNN4, GLYCTK, CELF5, CIMAP1D, IL24, SERHL2, FASTKD3, TRPC4, NRG2, ZNF397, DLX1, TMEM81, TESK1, HRAS, CD200R1, SPMAP2, PTRH1, BCORL1, SNAP25, PCGF6, DNER, SNX32, IL20, TTLL5,
CARF, MATN1, GDPD1, PRTFDC1, UBASH3B, WDR87, PTH, ABLIM3, BTBD6, KLHL2, EEIG2, ZNF394, OR9G1, ZNF703, SOBP, UNC119, KIF3B, MACROH2A1, FOXRED2, RNF128, APMAP, BMAL2, DPF3, LYAR, SPSB3,
EHMT1, VAPA, CCSAP, KBTBD4, ADIRF, PIBF1, LRAT, SAMD12, GLUD1, ZSWIM5, NME8, RRAD, HTR2A, RAB11FIP3, APEH, PKIA, TAPBP, HPS6, TMEM82, H4C16, SH3BP5, SRPX2, CNFN, NSMAF, MGA,
CSTPP1, MAP3K1, CACNA1I, STK4, SLC7A13, TBC1D23, H4C1, OSCP1, VWF, ROCK1, SLC5A10, PHKG1, DOC2A, H3C1, GPR35, PRR7, SPATA13, NRIP3, RIPK2, CACHD1, ARSA, TXNDC8, TSPAN1, ZNF607, LRIT2,
STK17A, NID1, TMEM87A, ANGPTL6, ACTA2, GABARAPL2, YWHAG, C19orf73, TMEM97, DNAJC10, ZNF555, ZNF584, MAMDC2, CACNG4, ATF5, RGS10, MCAM, DLGAP2, RRAGD, COL7A1, JAZF1, SAMD15, CCK, OR4K13, PINLYP,
SCAND1, IRF2BP2, PSMD5, DOP1A, FBXL14, RNF167, TGOLN2, HMOX1, FGD6, CENPF, BCAM, SERF2, LXN, CLDN15, NEU3, GSDMB, RDM1, CIDEC, CREB3, CPA6, PPDPFL, SDHAF4, TIGD2, PYCR2, CASS4,
FNIP2, TNMD, HNRNPDL, FABP7, YPEL3, GPHA2, DRC10, PLD1, KIF13B, SCAMP4, KCNH1, SERTAD4, PSPC1, MYO5B, SIGLEC8, AKT1, GPX8, GAL, TRPC1, SLC12A8, SLMAP, C11orf52, TMPRSS11B, CNIH1, LRRCC1,
RNF181, CTH, ZMYM2, ETS2, ABCC8, WDR88, VPS9D1, SNX4, ADAP1, REX1BD, CD164, NSG2, SNCA, USP22, GHR, REST, GLYATL2, LCT, ZNF324B, FZD9, DALRD3, EFCAB12, PIGY, FNDC3A, GLIPR2,
DTHD1, MTERF2, EDA2R, RAB11FIP2, DNAJC12, GOLGB1, BCDIN3D, GRIN2D, OC90, MYCBP, DIABLO, RIPPLY1, PODXL2, ETNK2, CHMP4A, EYA3, FAM131A, PPP1R1A, PCDHGA11, TMEM33, TRABD2B, RASA1, ARL6IP5, CCDC61, TRMT1L,
CGB7, ZFAND5, RBM38, CPNE3, NCKAP5, MIOX, FRMD6, CMTM2, BGLAP, CIDEB, GLA, DECR2, ERN2, XKR4, RAB31, MB21D2, BAMBI, PHPT1, KCNJ8, TBC1D17, TSPAN8, PGAP2, LARP6, BOLL, SELENOW,
MAPRE2, LCA5L, NR1I3, USP53, CACNB2, SCIN, SPACA4, HOXC10, P2RX3, BCL2L11, PTGIS, PTGDR, IFT20, RAD54L, ZSCAN20, SERPINA9, SLC51A, SVIP, CIMIP2B, SHISAL2B, RPUSD2, MAST4, TSGA10, EGR4, SLC27A6,
B3GAT2, UQCC6, LRRN4, EPB41L4B, GCNT3, UBASH3A, FGL1, SRR, SH2B1, VCPKMT, NAGPA, BORCS8, DLX2, HEY2, BLTP3A, DHRS1, TNFRSF1B, H2AC21, SLC60A1, ALKAL2, WNT4, HMGN3, PON2, LYRM7, PCMT1,
DLG4, KBTBD7, ACKR1, HES3, PTX3, IL19, PRSS35, APAF1, DDX39A, ACOXL, PLA2G4D, SLC17A2, SLC23A3, SEC24D, IFFO2, FUT2, MRPL1, C3AR1, SDHAF1, ELF2, ME2, FAM174C, TMOD3, SCML2, ALOX5,
ZNF280B, LUZP2, PACSIN1, TRAPPC3L, GAPT, SLCO2A1, TNRC6A, FBXO45, SPRY1, CACYBP, SLC1A6, CCM2L, GLP2R, WHR1, DSG1, EPS15, OR2T27, MANBA, JOSD2, ANKRD30A, THY1, AGFG2, OSER1, PGGHG, ALKBH7,
IL3, NIPAL1, GRIA1, PRKAR2A, PLEKHB2, ZKSCAN1, PDE1C, SPATA18, CLDN18, LARGE2, SLC25A22, WDR6, SETX, C12orf57, OPN1LW, CALR, HOXA13, FBXL16, HOOK3, C16orf95, LIN7C, SUGCT, ARSB, ENPEP, NFIL3,
GOLGA1, CCNYL1, ARHGAP12, MEPE, TRIM63, H1-4, TOR1B, TAS2R16, PITX1, APBB2, CRYGN, ACBD3, ABCG1, THAP6, RGN, CWH43, FBP1, ZP2, TMEM160, RTN4, MTFP1, FAM135A, FAIM2, TRAF1, TMEM39B,
CHLSN, USF2, SNX3, POFUT1, MFSD11, SLC22A13, PPP2R2C, CD2AP, ANKEF1, FBXO15, GLT8D1, THAP10, TMEM237, QPCTL, ZFR, STARD3NL, BEX3, IL17F, MAP7, CCR5, LEAP2, CSMD1, DLK2, TCF20, LRRC73,
CORO6, ABHD10, DEFB115, SAXO6, SGIP1, GPM6B, TMEM31, PMEL, H2BC17, KLHL11, PTX4, ENTR1, FHIP2A, CABLES2, DERL2, ARRDC4, CYP11A1, CHIT1, NOVA1, PCSK5, EEF1AKMT3, IDNK, DNMBP, SPZ1, RHBDD2,
CRH, ALOXE3, WBP2NL, GRIN2A, MGME1, PPP1R18, ROPN1L, FBLN7, ZSCAN21, HPX, ITGA6, CPE, TSBP1, P2RY14, CRYL1, GFAP, WWOX, AP3B2, SEMA4F, CDKN1B, MAGT1, PIERCE2, H4C9, GRIP1, CXCL12,
PUS7, ADAT1, MYOF, MAP3K11, IFI44L, IL17A, TES, OXER1, ONECUT3, LSR, DRG1, SBF1, PEF1, SPMIP3, DSTYK, INKA1, CYP20A1, CD163, CCDC97, KCTD15, H4C3, MAP4, ARMC10, CAST, NIPSNAP2,
APOL1, RFX8, HDAC8, C15orf61, LGALS14, WRN, LGALSL, POU6F1, TOGARAM2, MTCH1, UBE2V2, CARMIL3, MTMR4, PUS10, OR5T3, BEND7, RUFY3, BRMS1, HEPACAM, DDN, CCDC85B, CLRN2, SLC1A1, OVGP1, ADAMTS18,
DOK2, BAZ1B, MT1X, SELENOM, RORB, ZACN, PTPRG, CFAP276, IGSF9, UBFD1, INS, CREB3L4, CHRNG, HACD1, LRTM2, SLC9A6, DCBLD2, CEP78, ZNF324, ZNF589, ARV1, MAPK15, BPIFB4, CYP4X1, ELAC1,
ANAPC7, ACP6, CPLANE2, SELENOH, ABHD5, CCNI, C1orf35, NFATC4, CENPX, FGR, SLC16A2, ZNF92, ABL2, SLC38A7, ANKRD30B, FCRL1, AUH, ZFYVE19, MT1M, CSTA, PRKAA2, GDAP2, CD58, NPL, SGTB,
NINJ2, DBNDD1, H2BC26, IER3, TANK, EPC1, STMN3, LMF1, TMEM138, SAT2, VWCE, VPS13C, FAAP20, AKAP19, KCNK6, LRBA, ERAP2, FLNC, NDUFAF2, STK38L, TPGS2, TAS2R60, PXMP4, FAM89B, CAPRIN2,
ZNG1A, ZNF445, GLYAT, RAB33B, CDKN2C, SLC9B2, HK3, POF1B, MLYCD, ITGB1BP2, MPLKIP, TXNIP, TOGARAM1, HOOK1, CD1D, TYRP1, SSH2, LRCH3, ELMO1, COCH, HNRNPUL1, LRP4, ADAM8, TSTD2, SPTBN2,
CCNG1, UPRT, ACAA1, VSIG4, RORA, DHRS4, MEAK7, TSPYL4, POFUT4, GLIPR1L1, ACOT2, CPA1, SEBOX, THBS1, TMEM117, IQCN, ESRRB, AGTRAP, KHDC4, ZCCHC10, ADAMTSL1, LCAT, ATOH8, MLLT10, PSAP,
ALDOB, PACS1, CTDSPL, TAF11, ARMC8, PARP4, FSTL3, SPP1, HNF4A, KCNQ3, SLCO4A1, PSMD9, BDH1, NPY2R, HNRNPA0, TNNI1, ACADVL, GNAT3, SCG5, OR6C4, RNF150, CST9, BCAS3, SDF2L1, SPEF1,
SRI, FAM110C, ZNF728, ALK, ARRDC5, METTL26, RETNLB, WDR47, HIPK1, KIAA1143, YY2, DNAJB2, ATP8B1, EPYC, ELK4, PIGS, RBM20, SLC9A3, SGCA, FAM20C, H2BC3, MYLIP, KLRG2, SNX18, ZSCAN4,
TMEM190, POLM, AMMECR1, MBLAC2, NTRK2, PSMA8, LUZP1, NIPSNAP3B, CREBZF, ANKRD39, UQCR11, KPNA7, SMUG1, BTNL8, GAS6, BORCS5, PCOLCE2, MAZ, ICMT, KLHL20, CARD16, PKHD1L1, TROAP, OARD1, PRODH,
SLC67A2, H1-10, TMEM140, NRAP, CIAO2A, UCHL5, CLHC1, ARID5B, TAS2R38, PHF13, DNASE2, BACE1, CIRBP, GCDH, SLC20A1, IL9, NME2, BMP6, S100PBP, IL13RA2, THAP9, KRTAP21-3, WDR76, UBL7, HAP1,
PLLP, PTOV1, TMEM158, NPM3, TYW2, VAV1, FRMD4B, MANF, NOXRED1, HRH4, APOC1, CLUL1, CDK19, RAD51AP2, TCP10L, FHL1, ATP6V1B1, SCOC, PABPC1L, CDR2, MAT2B, ULBP3, NANOS3, VSTM2A, CNGA1,
BMPER, RUNDC1, ALG5, ZNF202, UHMK1, HTR6, ARHGAP36, PLOD1, CA1, CABP7, MVB12A, APCS, ADAM12, P3H4, RSAD1, CHKA, GIPR, SYAP1, USP19, IFNAR1, LIMCH1, TIA1, TRAPPC14, PCCA, CCDC169,
ATAT1, CALN1, COBLL1, MYH11, OR8B12, DHX57, LYG1, MYH13, CNIH4, MARVELD3, C10orf120, PRDX6, TRIM61, ZFP36, RNF139, STK16, METTL18, IFT88, TMED8, UBQLN1, ABHD12, UGGT1, ANKRD40, CCDC87, FCHSD1,
MARCKS, DOCK8, CYP27B1, H2AC8, RANBP10, TAMALIN, PIGH, BCLAF3, LCN15, HTR3E, MAP1B, MSX1, XYLT2, TPD52L3, C5orf15, ANXA7, RABGAP1, PTK2B, KRABD2, XPA, MXD1, GSTK1, TBC1D15, ABCC2, OR2B6,
LPGAT1, FGF23, SYNPO2L, ZKSCAN2, PAX2, H4C4, IQCH, WDR27, SSR2, GIPC3, BSCL2, KHDC1L, PRPSAP2, CYB561D2, KRT24, DNAI3, CLCN7, ANKS4B, MYBPC1, NSUN5, VCPIP1, DBF4B, QSER1, H1-2, TMEM121B,
FBXL22, SDF2, HOMER3, YIF1A, UCHL1, SIGLEC12, TAF15, SIGLEC15, SLC22A7, JMY, MX1, MPV17L2, WDR83OS, LAYN, PDZK1IP1, DIP2B, B3GNT1, RAET1G, NAALAD2, OR4N2, ELOVL3, SCAMP3, TMEM250, CARNS1, SMAGP,
ENTREP3, NCOA1, PCNX3, PYGL, KRTAP4-3, SLC35B3, GCC1, SLC7A3, FAM117B, SMCR8, CCHCR1, ATP13A3, LTF, DDIT3, LGALS3BP, LYZ, BPNT1, GARIN3, ZNF569, FAM161A, MACF1, PRDM14, ZCCHC12, ALG12, KLHL31,
NXPE3, TSSK4, ZNF23, A4GNT, ZC3HAV1, PI3, SSTR2, GATD1, TMCO6, GRID1, CSF1, MRTFB, TOX, CDK2AP2, TTC9C, ZNF45, RIC3, DMBT1, EPS8L2, CA8, NUDT12, DSC1, TPM4, CARD11, DCX,
IFI35, NPVF, JPT1, BLOC1S3, MS4A15, CAPN11, RUSC1, NOCT, RASL10A, HPS5, ZNF786, GPR142, TRIQK, DCUN1D4, RGMB, TEX38, PLSCR2, RHBDL1, MADCAM1, TP53INP1, TLCD1, TRAPPC6A, CEACAM16, GRAMD2A, FRG1,
ADO, TRNP1, RNF212, ANKRD24, TSPAN4, OR4F15, SYNPO2, CHD6, LRRC3, FGD4, BBX, ECI2, CAV2, PACSIN3, ANXA11, KRTAP17-1, SLC9A9, RASSF3, SSR4, PPM1D, BLOC1S5, WDR45, NIN, C17orf58, MAGED1,
IL17RC, PYDC1, TNIP1, ZNF133, PAQR5, RAPH1, DNAAF4, NRIP1, MAFK, CNGA3, IFIH1, COMMD8, OR6C68, APOLD1, SMIM19, SIGLEC9, TRAPPC10, SLC41A2, ANP32E, OPN5, H4C5, NFATC2IP, CABCOCO1, TRUB1, PPEF1,
TNNI3, CSKMT, KCNIP1, SPOCD1, DDX25, LAPTM4B, MARCHF9, HHATL, VRK3, UBE2B, PRX, APC, TBC1D12, CD320, CITED1

Gene set: SNU1544
Colon Adenocarcinoma cell line (Cancer Dependency Map)
Link: https://depmap.org/portal/cell_line/ACH-001786
